Organism: Homo sapiens
Source: HGNC gene groups

Members (3):
- MIR3156-1
- MIR3156-2
- MIR3156-3

Gene group: MicroRNA MIR3156 family (MIR3156)
Identifier: HGNC group 1867
Parent terms: subgroup of MicroRNAs (MIR)
